harp
Homo sapiens, Harmonizome dataset GeneRIF Biological Term Annotations

Set type: biological term
Association: gene-biological term associations from literature-supported statements describing functions of genes
Measurement: association by literature curation

Genes (10):
PTN, ZRANB3, RPA1, KDR, VEGFA, JUN, SMARCAL1, CCN2, MMP2, PTPRZ1
